Organism: Homo sapiens
Source: ChEA3 tissue library, skin
Content: genes co-expressed with the factor in samples of this tissue

Co-expressed genes (300):
DUSP22, FAM193B, ANO9, CHMP2A, IST1, TMEM54, ATG16L2, JMJD7-PLA2G4B, GS1-21A4.2, AP1G2, KIFC2, POLB, ALS2CL, PLEKHG5, TNFRSF25, RPL38P3, ARHGEF4, RP11-108K3.5, AGGF1P3, SYTL1, RP11-302F12.1, RP11-742D12.1, RP11-585K6.2, AC096649.1, CTD-2272G21.2,
CDC42BPG, GATB, RPL36AP21, RP11-311D14.1, KRT18P38, GRHPR, AKIRIN1, RAC1P5, RP11-306I1.1, RPL32P28, VIPR1, RPS18P1, PPFIA3, LTAP1, ZNF276, SLC35A2, SAP25, ARHGAP27, CDK10, RPS24P18, BICDL1, PHOX2A, RPL7AP3, ESPN, LMNTD2,
RPL12P26, NLRP1, RPL23AP91, CDHR1, RP11-553E24.1, RPL22P11, PLA2G6, KRT18P21, FFAR1, PRODH, PLXNB1, PRRC2B, RP3-455J7.3, PLPP2, RP11-42O15.2, PLEKHN1, RP11-568J23.1, CARMIL3, D2HGDH, NT5DC2, GPHRA, PCDHB19P, RASGEF1A, CYP4F12, PPIAP15,
RPS27AP2, RAB11FIP4, RP11-159H10.1, DCST2, RAPGEFL1, GIGYF1, PNPLA7, LLGL2, CTB-47B11.1, DGKA, ECHDC2, ESRP2, RP11-289K10.1, SRSF5, GOLGA2P7, PRKD2, RPS26P13, TMEM184A, RP11-466F5.3, NPIPB3, TNK2, TBC1D8, DOCK6, PLEKHH3, CES4A,
BICDL2, GADD45GIP1, CLUHP3, DUOX1, RPS10P5, CARD14, ATP2C2, ACAP3, PPP1R13L, NPIPB5, RPS20P4, LAMA5, PLCH2, TTLL3, TOP6BL, AC004461.4, RP11-505K9.4, ARHGAP40, OSBPL2, AKAP17A, PLEKHG3, RPS17P2, SACK1F, MAN2C1, IGSF9,
ZNF692, PILRB, RP11-200A13.2, RPL12P33, FGFR3, NPIPA1, SH3GLB2, RDH13, STAP2, ATG9B, PRKRIP1, KLF13, LDB1, RP11-328L11.1, PARP6, AC092570.3, ANO8, NHSL3, KMT5C, RP11-231C14.4, PLEKHM1P1, SUN1, AL022237.3, EVPL, RP4-583P15.14,
FAM157A, ENGASE, MBD1, NBEAL2, ULK3, JAG2, SLC17A8, RP11-206L10.2, H3C9P, CH17-125A10.1, RBM6, MST1P2, BNIPL, TRIM7, RPL36AP13, CAMSAP3, PPP2R3B, RPL7AP34, CLASRP, EPHB6, MAP3K6, ZNF385A, AC007325.2, WASH6P, RHBDF2,
MYO15B, PDCD5P2, CORO2A, MINK1, SEPTIN5, PLA2G4F, PDCD5, HSPD1P5, GAPDHP46, RP3-370M22.8, MKNK2, GAPDHP25, RNF44, EPHA1, AC092651.1, SC22CB-1E7.1, IRF3, TNFSF13, NSUN5P1, PLEKHG6, CTD-2021K4.1, PAK6, AKAP8L, CRADD, COL7A1,
RP11-599B13.6, RP11-165H4.2, SEMA3F, INAVA, CTA-246H3.8, RPL21P123, NEIL1, RP11-83J16.1, RP11-435F17.1, RALGDS, CNKSR1, F11R, DEF6, KLHDC4, FAR2P3, ERBB2, ANKRA2, DDR1, FGF11, GOLGA8B, ZNF589, FAM91A3P, GAPDHP32, MNMIP1, EEF2K,
LMBR1L, HSD11B2, IL17RE, PAN2, PER1, GRB7, MAPK13, FAAH, RPL32P33, CRLF2, B4GALNT3, LENG8, CCDC120, PTMAP3, RBM5, RPSAP74, DDX6P2, SPINT1, PLD2, MAST1, TNNT2, DUOXA1, GRK2, REEP4, PTK6,
ZBTB7B, EPN2, STAG3L5P, PATJ, STRCP1, TNFRSF18, ACSF2, PCYT1B, EPS8L2, ISY1, ENOSF1, LSP1, AMN1, MYO19, RP11-445N18.3, RECQL5, FBXO44, AC115283.1, KMT2B, RP11-114H23.3, LPIN3, PDE4DIPP4, PITPNM3, NECTIN1, SOCS7,
RP11-134G8.6, RP11-242C24.2, PRKCZ, RPS13P2, HR, SPSB3, PFDN2, GATC, RP11-255I10.1, CUL9, DDB2, RPL23AP34, CDAN1, MYO18A, DDX59, AC009120.8, SEMA4A, HOOK2, ARHGAP8, EFNA1, ASPG, TRPV6, SYT8, RP5-828K20.1, HIP1R

Transcription factor: ANKZF1 (ankyrin repeat and zinc finger peptidyl tRNA hydrolase 1)
